Organism: Homo sapiens
Source: Harmonizome dataset DepMap CRISPR Gene Dependency
Set type: cell line
Association: gene-cell line associations by sensitivity of cell line to gene knockdown
Measurement: relative cell proliferation

Genes (1509):
DAB1, ANTXR1, PLPP3, LRATD1, MCTP2, HSD17B1, GKN1, CCR2, GPX7, SEMA7A, NEGR1, DYNLT2, TAFA5, IFI44, CACNG4, RASGRF1, GPRC5C, AGAP1, LEPROT, PRR29, PRKAA2, NARF, GPR88, ARV1, ADGRL2,
TOM1L1, ELMOD1, ANXA11, G0S2, AUTS2, SATB1, LRRC8D, NUAK1, SPMIP3, MTARC1, GDPD1, ALX4, CBLN1, SAXO1, CEP112, RAP2A, ZNF326, AFMID, GBP3, RGS3, CPB2, C11orf71, SLC24A5, GYPA, OLFM3,
SLC5A1, TYW3, LIPI, IGF1, MSI1, DCXR, ZNF92, GALNT2, DGKE, CBX2, CCN1, TMEM179, HYKK, NRN1L, PCTP, VANGL1, CLK1, G6PC1, GADD45A, EEIG2, CPT1B, ZNF688, ACE, BBS9, SLC6A2,
USP33, GBP5, TMIGD3, CUBN, ATP10B, PHOX2B, GPR137B, PANK3, PRICKLE1, BAIAP2, HDDC3, FRMD7, SLC27A2, PSAPL1, ANKZF1, SPATA6L, FCN1, ENOX1, PPP1R14A, WNT5A, MTHFS, CDNF, OTP, TAOK3, KANK4,
PSAT1, RUSC1, SHISAL2A, KLK2, ACRBP, MPPED1, METTL24, SH3BP4, DIRAS3, TMEM254, TMED3, PAX1, FBXO21, MTERF2, CRYZ, PTGFR, GLUD1, LAMC2, TMEM235, ST6GALNAC2, HPX, IFT57, RAB19, CD82, NTF3,
PPP1R27, RRAS, GALNTL6, GYPC, ADAMTS16, RIC3, ANGPT2, EDN1, C18orf54, CDC14B, PDE3A, ZFHX4, UBN2, KLHL2, CAMKMT, LUZP2, GMIP, ZNF93, KIF16B, GRM7, IQCH, PROK1, BCAS3, ITGA4, FOXK2,
FADS6, PCSK9, PDE4B, RUNX1T1, PRKCA, DUS4L, UTS2R, KMT5C, CCR10, ABHD13, MACROD2, ZYG11B, RWDD3, QPCT, CYTH1, PTPN21, EFCAB11, CPT2, MFSD11, TMED5, EEF1AKMT4, HOXB7, FRG1, CASQ2, PPFIA2,
PRDX5, TBX2, CAPN9, CNIH1, SMAD9, TBC1D23, ETAA1, SLC37A2, ADAM7, ADAMTS15, PRX, EEF1AKMT2, SPACA9, VPS26B, EBF3, ASB17, STAT4, STK39, NRP1, FOXC1, CCDC185, PHLDA1, OGG1, PCDHB15, FAM76B,
OTX1, IL12RB2, PALMD, CA10, DYNLT5, UCP1, IFI44L, TNRC6C, MYCN, TMEM135, PARD3B, FPGT, LPGAT1, PCMT1, SSX2IP, PIP4K2A, MTURN, CMTM8, ZACN, GGH, ANKRD33B, UNC119B, SLC1A7, LETM2, TMEM64,
PHKB, NOCT, NXPE2, ZFAND3, CALN1, LPA, ALDH5A1, AGL, NLRP6, SNX12, CRYGB, F11, IRX3, ADRA2A, ITGA9, TAS2R4, ZDHHC22, ATF7IP2, SLC25A24, SDC2, TBX21, FAF1, VIPR2, SCN3B, GPR75,
RBM20, ARRDC5, PGM1, CTSV, CZIB, KIAA0319, SCN4B, LRRC42, DYNLT3, HMOX1, LDLRAD1, MTNR1A, ZFYVE9, MGST3, ETNPPL, GNAT2, OLFML1, CLCN7, TRPV3, PTPRG, TPM1, HTR7, SLC8B1, MMP2, CPNE9,
LMNTD2, RPS6KA5, CTBS, PGRMC1, HDGFL3, MSI2, ST7L, FILIP1, FOXO4, GATA3, RELL2, GSTM4, MTX3, SMIM29, KRTAP12-1, CPNE5, APOBEC2, HSPB3, FNIP2, ZNF695, ADRA2C, IRX6, PSPH, SP8, CERK,
LAMTOR5, PCMTD2, KIF6, P2RY13, LAMB3, FBXO36, SCML2, SHISA9, TRAPPC6A, PYCR2, PHAF1, WDR17, RAB23, ST6GALNAC1, H1-3, FGGY, PODN, NHERF1, IYD, PCGF6, PHGDH, TNFRSF17, CATSPER3, MOK, PACC1,
RALGPS1, PAK3, AK5, DCLK1, FBN1, CDK19, OR2T10, NYAP2, ARL13B, ENOSF1, RAB4A, CARD16, FBXO22, SULT4A1, AIMP2, PRTG, MKS1, WNT5B, ARL5B, SKOR1, NPL, FZD8, AFF3, STS, PHOSPHO1,
DNAI4, IGDCC4, KCNIP1, RETREG2, RITA1, TRIML1, CD58, RGCC, KIF13A, CTSF, NLGN4X, PTGER3, PLPPR5, STAT5A, DLGAP2, LRRC10B, CDKAL1, PHLDA2, ABCB10, DHRS4L2, NOL3, MAP3K20, SPIRE1, TMEM91, FBLN1,
AEBP1, UGT1A4, ZBTB18, QKI, SMIM15, LGALS14, TMEM18, ANO5, GSTM2, MEIOC, GRPEL2, SLC6A6, IMPA2, NDUFA12, IFT80, PHTF1, PIK3C2G, USP53, UCK1, HES1, GLIPR1L1, COL6A3, LHX6, DEPDC1, LEPR,
PHF10, GBP1, KIF26A, FGF22, VCF1, GKN2, GPATCH2, SLC16A3, TRIM45, SEPTIN4, NCK2, RAB11FIP2, HSPA6, NCAM2, LZTS1, SLC35D1, VWA3A, FAM135B, FAM216A, FARP2, SLC60A2, TBCEL, PCDHA13, TUSC3, INPP4B,
NT5C, OMA1, ZNF785, SECISBP2L, DLX3, CCDC62, CIB2, TMPRSS5, C16orf89, H4C16, ZNF665, FASLG, STYXL2, MPV17L, PATJ, ADAMTSL1, RPL22L1, SHPK, STARD3NL, H4C3, EPS15, UGT3A1, HACE1, STX2, INHBA,
ZC3H14, PACSIN1, PKDREJ, SLC17A1, MFSD1, NENF, UNC79, DUSP3, PRSS12, FAM24A, IRX5, FCGRT, SERPINF1, LIMCH1, TTC38, ERC1, RPE65, AURKC, ASB18, GRID2, LY6K, HOXD8, CXCL16, TRPA1, GRK3,
CRYGN, UBR3, DBT, TSPAN7, DMBT1, FAIM, POU6F2, DYNLT1, RUFY1, TMX4, CACNA1I, CNNM1, STMN4, NIPAL2, COL18A1, TSPYL1, GFRA2, SSC5D, MSH5, TANK, SREK1IP1, LRRC17, ZNF493, XCR1, AKIP1,
NME3, OR4D2, USP24, ZNF750, UBL4B, VPS37B, ZNF613, MPC2, CHCHD10, EPS8L3, ZNF253, TNP1, KRTAP20-1, CENPF, SGPP1, IZUMO4, GPC1, FGF17, SIX3, HERPUD2, GUCY1A1, ADGRG3, RALA, BACE1, ADM2,
SLC26A8, SLC13A5, B3GALT1, UACA, DOK6, S100P, LTAP1, TRIM67, CHN2, F7, SRGAP1, KIFC3, ULK1, PRMT6, TPTE2, REEP1, AIG1, TM4SF19, OR2T27, RNF32, TBC1D32, MEX3A, GALNT14, KCTD21, HIPK1,
COPS9, SLC71A1, PCDHAC1, GSTM3, FREM1, CDX4, WNT7A, ACADVL, PAWR, CREBL2, ELL3, KCNK12, EDEM2, GNG2, AEBP2, UBE2QL1, NTHL1, IL18, PLCXD2, MPHOSPH6, PRSS48, TMEM9B, NAP1L4, TRPC7, PCDHGB4,
GNB5, PPARD, NEIL1, NSUN6, OPN4, MTF2, COL13A1, SQOR, SECTM1, RNF214, LRRC30, FABP7, VEGFA, RAD21L1, BRINP3, GABRG2, RBM34, RBL2, RMDN1, MINDY2, FZD2, MPP4, NLRP11, ALLC, TMEM196,
SRPX2, ABCG1, APOA1, C1orf53, KRTAP15-1, KLC4, PSRC1, NPM3, IFNAR1, CYP21A2, LGR5, PCYT1B, NDEL1, SFXN1, C6orf52, IER3, ERCC6L2, VCAM1, PGM5, ZKSCAN2, NACC2, PIWIL1, RHOC, SLC35A3, SYNGR1,
EVA1B, IQCK, SPPL2C, RAD51AP2, PYDC1, TLCD4, C8A, MPO, TM6SF1, ZNF587B, BTBD8, UNC13C, PPP6R2, CCNA1, DCAF10, STUM, PPM1M, ATP8A2, CPZ, MTRES1, NTPCR, TACSTD2, GLB1L3, PDK3, ZSWIM7,
KIAA1328, RAC3, MARCHF4, GGACT, SYNE1, GRXCR2, IRF2BPL, RRAD, SPAST, ASCL5, RLN1, CIBAR1, CFAP97D1, TMEM167B, NCR2, CNTN6, WWC1, ANKRD30A, REX1BD, HOXD11, ZNF383, ATP13A4, TMEM117, USP6, GPR151,
SLC22A13, NRIP2, TMEM97, KIF21B, TRANK1, PGM2, RNF6, AGXT, SETX, BCKDK, GRAMD2A, BCLAF3, SMIM12, KCTD5, SLC29A4, CIMAP2, MRFAP1L1, OVCA2, ACYP1, ARMCX1, DLC1, GPA33, SIK1, MKI67, APOL5,
FAM219A, RGMB, LRIG1, RAB4B, MBOAT1, MYOM1, SPNS3, MYBPHL, MDP1, EIF4EBP2, EIF5A2, AGTR1, NHLRC1, MEF2A, GUF1, KCNMA1, CDK5RAP1, ZNF337, MEX3B, RGS2, HOATZ, CHD3, ACTA1, XKRX, CEP78,
FIGN, GABRP, PIR, BHLHE41, ENDOV, ZNF766, DTHD1, ULK3, ACACB, HOMER3, ISOC2, PTH2R, ATG4B, EML5, ERF, ANXA2R, LRRC39, C1orf74, PITX3, LOXL1, NINJ1, GPR31, LIMD2, GRIN2A, KALRN,
FSD2, C16orf86, ROPN1L, ERICH3, LAPTM4B, SYT3, HS3ST2, SPATC1L, CYP2A13, QSOX2, C2orf69, TMEM38B, ADAM21, CTSC, P2RX4, PMP22, BEND7, PEX5L, BOK, DBF4B, REN, MID2, ZDHHC21, ZNF415, ENGASE,
IFNGR2, BCKDHB, EMC9, L3MBTL4, ABCD2, ARFGEF1, TMEM86A, SOX18, SQLE, ADGRG1, PBXIP1, RHOBTB2, ZNF552, MESP2, SELENOV, MCEE, MOAP1, ZNF12, PTPRU, TRIM46, IGFBP3, NMRK2, ABCB5, UMODL1, GOLGB1,
FUT6, APH1B, SYCP1, DECR1, PDCD1LG2, LGALS3BP, WSB2, DPH7, PRXL2C, KIF2B, PCDHGA1, GPD1, PER2, TEX22, PHKA2, KLK1, CHM, LSP1, WDR54, PRKAR2A, RSPRY1, PNKD, STPG4, TAS2R1, AFM,
KBTBD2, OPRM1, PRR15, LRRC1, RIPK4, BCL2L13, TBX3, CYP27B1, CHP2, G6PC3, SAMD13, DIPK1B, MYSM1, AK8, RYR2, SLC25A39, ABHD5, TMEM239, TPH2, FMNL1, ERMARD, VGF, ABHD2, GSTM5, SLC26A7,
HDIP1, TK1, SLC16A4, MVB12B, RNF169, SNX22, ZXDB, ID2, MXD3, KCNA10, BCL2A1, FYCO1, HAVCR2, BCO2, SPIC, CPEB1, LDLRAD3, LACTB, SLC6A12, SLC38A10, PCP4, CPPED1, CD276, IZUMO3, FAM234A,
CUL9, MRS2, RANBP10, MT1X, CALCB, ZCCHC17, DCAF6, GLTP, BCL9L, CTNNA2, NBEA, EPS8L1, CHGA, CYB5R2, MUSK, PDF, CIMAP1D, P3H2, RAVER2, LPO, NTM, ART4, FAM151A, SERPINA6, FGF13,
TOX3, ACADSB, TMUB1, SIKE1, SOX11, ZBED11, THUMPD2, CD300A, CSNK1G1, SGCE, ARMCX3, TLCD3A, TDG, ENPP6, TATDN2, CPNE7, CDC14A, KDM5A, GATM, GPR68, ANKK1, STRBP, DDX53, PCDHGA8, LHX4,
RAB43, RERG, TRAPPC6B, TMEM154, GPR15LG, NDUFAF2, ASPHD1, TTC21B, INSL5, STK17A, SH3BP2, ALDH2, ASPSCR1, RPA4, FAM20A, PSMF1, CCDC15, ISG20, MLIP, KNG1, CTSH, NXNL2, SLC22A2, AGBL3, GLIS1,
GNPDA2, STX10, TARBP1, TIFA, H4C13, URGCP, PNRC2, HHIPL1, GJA10, CLUL1, NPB, FUNDC2, LAIR2, CTNNAL1, GPR143, S100A2, ARSF, ABTB2, RIN2, FBXL8, CIC, LHFPL5, RABEP2, GABRA2, CIMIP2A,
MSH4, WNK4, ATAD2B, DESI1, BICD1, RGMA, SLC9A3, DBI, CALML5, SIVA1, TEX14, FDFT1, C2orf68, MAGEC3, PRAM1, CCDC127, GPR82, PDE5A, SNTB2, CST2, PIRT, CCDC138, PSME2, PPL, IGFBP5,
C12orf60, PRR5L, IGFLR1, OR2L5, PSMB10, STRC, IPCEF1, SLC38A12, ADM, TBX22, ANKRD40, GPR101, SIGMAR1, TMEM229A, RUNDC3A, TMEM43, C5AR1, IL17RD, KLHDC8A, DNAAF4, GBX2, TM2D3, BBS2, SLC14A2, POLL,
GARIN3, ICAM5, CBLL2, SLC25A52, MYBPC1, ANOS1, PPM1J, SUGP2, PLG, TACC2, ANKFN1, ARID1B, SAMD5, PXMP2, ARL4D, DDB2, ADORA2B, NPM2, CAPNS1, FBXW12, RSPH3, MTM1, RAB13, ZFP36L2, IP6K3,
RASGRP1, TWF1, SYCE3, PPP1R3G, ZNF324, LRP2BP, TECPR2, FBXO15, TUBB2B, NPTX2, CFAP58, PRR11, ADTRP, TRMU, SIX1, MEMO1, DNAJC6, ADRA1B, EML6, SNX7, PLCZ1, TTC12, NT5C3A, UBASH3B, PML,
SLCO2A1, SRSF12, PROSER2, BTN2A1, LRRC34, GRM8, PRRG2, TLX2, ZNF451, HSD11B2, GON7, TIMP2, COA1, FGD4, S100A3, OGFOD1, CGRRF1, TOP6BL, GARIN4, GLIPR2, GALNT12, AP1S3, TRIM9, ARHGAP8, STARD4,
PATZ1, CTF1, DGKG, CD1D, OTOS, IGF2BP3, FEZF2, SYT9, HBZ, GTF2A1L, AUH, RAB11A, SLC22A5, ABCG4, BSX, FBXO28, RBM38, CEP70, MYL1, CDRT15, PHEX, TMEM143, MND1, ZNF783, KCNC4,
PLPP7, SCD5, OAZ2, ATXN2, GRK5, CCDC34, EML2, FRYL, FST, TNNI3, ZNF658, KDM2B, CHPT1, PPM1H, PLA2G12A, CCDC30, AGBL1, SLC43A3, RSPH1, ZNF701, ATP10D, CARD6, H3C1, GARIN1A, ZNF71,
GCM2, MPP3, GAS1, STK38L, ACOT11, ACADM, CPXM2, MEX3D, GBP4, TPO, LRIF1, BMPR1A, FABP12, BANK1, ARHGAP44, TAS2R30, TMED7, UPK1B, C15orf40, CEACAM6, GSPT2, BORCS5, COL24A1, RBBP9, DRAM2,
SULT6B1, NRN1, GPR35, SNX8, PLPP4, ADGRE2, BTBD17, SPHKAP, TMEM62, WASHC2C, CBLB, PRRX1, PDE6D, PKP2, NT5C2, IFI27L1, SLC47A1, FAM169A, TANC2, CDH7, TFDP2, IGF2R, GALK2, SPATA4, USP40,
BOLL, HBM, F3, INAVA, TOR1B, RHOF, MANSC4, HOXC5, LRRC43, AARSD1, TMEM151B, LRRC45, EPS8L2, CRYGD, ETFA, ENKD1, TRIM32, CHMP4C, NEUROG3, GEM, PRLHR, DCAF16, SELENOS, ADSS1, ITPKC,
LGALS7B, PLPP2, KIAA1586, DHRS4, MYOCD, IRF3, PRSS54, HELT, BMP15, ZNF121, GRIA1, SEMA3E, HLA-DMA, GLT6D1, ATP5MGL, ARPC5, GFOD2, MOV10, NEB, SLC38A11, STX1A, JPH4, BLID, S1PR1, SLC25A10,
CNOT6, WDR35, TPM4, PTPRM, GALM, PLEKHM1, ELF4, RTCA, NEK4, DNAJB12, ROCK1, ATCAY, HOXD13, NDST3, GNA13, SLC9A7, SFRP2, ATG4D, CCR6, ZP4, UBE2E3, PRKD2, WDR76, RHBDF2, SLC16A9,
CTXN1, MRAP2, CHIT1, NUPR2, OR8D4, CENPV, RNASEL, TGDS, ULBP3, LIMK2, GJC1, CLU, SLC35F1, MRO, C17orf58, RNF175, PATE4, DLX5, RSRC1, DENND2C, RIMS2, ARG2, IRS2, LYST, NOG,
KLHL28, ZNF69, RASD2, PRSS38, ZNF776, TPPP3, FUT2, NFKBIE, HTR3B, YWHAG, SEPTIN14, GLO1, UBE2O, DEUP1, CNBD2, CDH5, CA7, NUTM2A, BLTP3A, OR4K1, PTOV1, DPF1, H2BC26, LRRC28, KIF27,
PRRG1, NXN, SLC22A15, AMFR, CKAP2, FAR1, PABIR3, CST1, TEX36, ZBTB45, ZBTB25, SLC35B3, ARL10, CRISP1, SPAG16, DHCR7, PGGHG, ADA2, CCDC137, LZTFL1, DLK1, SHC4, GPR15, HAO1, PLAC8,
ALG12, METTL23, LRIG2, GH2, METRN, ARSB, CCR4, GNAI3, FOXL2, OR2T2, PTGIS, TSLP, KCTD8, ARL6IP6, OSCAR, FEZ2, TAMALIN, CTH, SMG8, SFT2D2, PRR7, CC2D2A, SIMC1, PSMD9, FZD5,
DACH2, DGCR6, TATDN3, GARIN6, ZNF470, THBS2, GPD2, NSUN3, PRCD, DUXA, FYB2, SIGLEC6, PHYHIPL, DPPA2, XTBD1, LOXL3, NR0B1, SNX1, NR2F6, PPM1D, DXO, FBN3, GRB10, SERTAD4, CPNE3,
SYNGR2, PAPPA, ISOC1, PDIA4, RAD18, CNDP2, MAP2K2, KISS1R, DIPK1A, TREX2, IGF2BP2, MFHAS1, TMEM187, HAND2, LYSMD2, SDK2, CENPX, PRL, FOXD3, DMD, GPR18, SH3GL3, PAX2, ABL2, FGD6,
LST1, ARL2BP, TTLL1, CEP72, LAPTM4A, FAM120B, MPZL1, GCFC2, PLXNA4, TRMT1L, GPC4, NPY, KCNA3, C11orf91, GLCE, FGF10, RNF39, LRRC37A3, SMIM13, EID3, CT83, PCDHB14, FAM9A, SLC16A7, CATSPER2,
TCL1A, MYH3, PXMP4, RNPEP, ODAD3, EDIL3, SUGCT, MROH7, SLC18A3, EMILIN3, DTNBP1, SSTR2, MBTD1, CTLA4, AP3B2, AXDND1, LGALSL, H2AC8, CEP295NL, RHOB, NEU2, HIRIP3, MAIP1, PLXNA1, DTX2,
SPACA1, PDE8A, COX11, NDUFS3, DENND4B, ZNF816, ADO, AJM1, KLHL13, HLA-DPB1, CYBB, CLCN3, ABCB11, HES7, ECI2, RAB39B, BSND, THAP10, ZBTB42, TXNDC12, TRAF3IP2, MCF2L2, SPAG9, WDR53, MFGE8,
NIPSNAP1, NDRG1, TPSAB1, C8orf34, CDON, LIN9, GFI1, DUSP28, MMP7

Set: IMR32
Link: https://depmap.org/portal/cell_line/ACH-000310
